restrictive dermopathy
Homo sapiens, Rat Genome Database disease ontology annotations

A skin disease characterized by thin, tightly adherent translucent skin with erosions at flexure sites, superficial vessels, typical facial dysmorphism, and generalized joint ankylosis. Prenatal signs may include intrauterine growth retardation, reduced fetal movements, polyhydramnios, and premature rupture of the membranes. Most infants die within the first week of life.

Identifier: DOID:0060762
Synonyms: fetal hypokinesia sequence due to restrictive dermopathy; hyperkeratosis-contracture syndrome; infantile restrictive dermopathy; lethal restrictive dermopathy; lethal tight skin contracture syndrome; tight skin contracture syndrome
Parent terms: is a Skin Abnormalities; is a Laminopathies; is a Contracture
Child terms with annotated genes: restrictive dermopathy 1 (2); restrictive dermopathy 2 (1)
Evidence codes: EXP inferred from experiment; IAGP association of genotype and phenotype; ISS sequence or structural similarity

Genes annotated directly (4):
- ZMPSTE24 (zinc metallopeptidase STE24): EXP from CTD; IAGP from ClinVar; IAGP from ClinVar PMID:16297189; 4 more
- SLC27A4 (solute carrier family 27 member 4): ISS from MouseDO
- FST (follistatin): ISS from MouseDO
- LMNA (lamin A/C): IAGP from ClinVar PMID:10080180; IAGP from ClinVar PMID:11102973; IAGP from ClinVar PMID:11503164; 4 more
